Organism: Homo sapiens
Source: Harmonizome dataset DisGeNET Gene-Disease Associations
Set type: disease
Association: gene-disease associations curated from genetic association studies
Measurement: genetic association by data aggregation from genome-wide association and other genetic association studies

Genes (79):
- ALB (albumin)
- CST3 (cystatin C)
- PMP22 (peripheral myelin protein 22)
- MAG (myelin associated glycoprotein)
- ISG20 (interferon stimulated exonuclease gene 20)
- PDLIM5 (PDZ and LIM domain 5)
- CLDN5 (claudin 5)
- RDX (radixin)
- OCLN (occludin)
- MBP (myelin basic protein)
- HLA-A (major histocompatibility complex, class I, A)
- TAC1 (tachykinin precursor 1)
- LAMC2 (laminin subunit gamma 2)
- RBM45 (RNA binding motif protein 45)
- CD1E (CD1e molecule)
- CASP1 (caspase 1)
- ITGA4 (integrin subunit alpha 4)
- HSPA9 (heat shock protein family A (Hsp70) member 9)
- DBNL (drebrin like)
- CD68 (CD68 molecule)
- LYVE1 (lymphatic vessel endothelial hyaluronan receptor 1)
- PTGS2 (prostaglandin-endoperoxide synthase 2)
- MT-CO2 (mitochondrially encoded cytochrome c oxidase II)
- CD69 (CD69 molecule)
- P2RY1 (purinergic receptor P2Y1)
- MLLT3 (MLLT3 super elongation complex subunit)
- DSP (desmoplakin)
- EDN1 (endothelin 1)
- GLDN (gliomedin)
- HPRT1 (hypoxanthine phosphoribosyltransferase 1)
- CNTN2 (contactin 2)
- RNMT (RNA guanine-7 methyltransferase)
- MMP9 (matrix metallopeptidase 9)
- CD86 (CD86 molecule)
- SH2D2A (SH2 domain containing 2A)
- TTR (transthyretin)
- CD28 (CD28 molecule)
- EZR (ezrin)
- MMP3 (matrix metallopeptidase 3)
- CTLA4 (cytotoxic T-lymphocyte associated protein 4)
- CNTN1 (contactin 1)
- HLA-DQB1 (major histocompatibility complex, class II, DQ beta 1)
- GBE1 (1,4-alpha-glucan branching enzyme 1)
- HLA-DRB1 (major histocompatibility complex, class II, DR beta 1)
- MPZ (myelin protein zero)
- CXCL10 (C-X-C motif chemokine ligand 10)
- NEFL (neurofilament light chain)
- PRF1 (perforin 1)
- PXMP2 (peroxisomal membrane protein 2)
- IL10 (interleukin 10)
- FN1 (fibronectin 1)
- CNTF (ciliary neurotrophic factor)
- MSN (moesin)
- NGF (nerve growth factor)
- MMP7 (matrix metallopeptidase 7)
- TNFSF13B (TNF superfamily member 13b)
- IL6 (interleukin 6)
- CST7 (cystatin F)
- CD80 (CD80 molecule)
- NFASC (neurofascin)
- CLEC11A (C-type lectin domain containing 11A)
- IFNG (interferon gamma)
- ERCC8 (ERCC excision repair 8, CSA ubiquitin ligase complex subunit)
- TNFRSF1A (TNF receptor superfamily member 1A)
- CD59 (CD59 molecule (CD59 blood group))
- CSF2 (colony stimulating factor 2)
- GDNF (glial cell derived neurotrophic factor)
- GJB1 (gap junction protein beta 1)
- CES2 (carboxylesterase 2)
- IL2RA (interleukin 2 receptor subunit alpha)
- CNTNAP1 (contactin associated protein 1)
- LIF (LIF interleukin 6 family cytokine)
- CSH1 (chorionic somatomammotropin hormone 1)
- IFNB1 (interferon beta 1)
- AIF1 (allograft inflammatory factor 1)
- MSR1 (macrophage scavenger receptor 1)
- MMP2 (matrix metallopeptidase 2)
- ADIPOQ (adiponectin, C1Q and collagen domain containing)
- CSH2 (chorionic somatomammotropin hormone 2)

Gene set: Polyradiculoneuropathy, Chronic Inflammatory Demyelinating
Link: https://www.disgenet.org/browser/0/1/0/C0393819
